# Dasatinib

Organism: Homo sapiens
Source: DSigDB
Evidence: kinase inhibitor profiling, MRC panel

Targets (21):
- BTK (Bruton tyrosine kinase): 1.0% of control activity at 0.10uM; 1.0% of control activity at 1.00uM
- DDR2 (discoidin domain receptor tyrosine kinase 2): 1.0% of control activity at 0.10uM; 0.0% of control activity at 1.00uM
- CSK (C-terminal Src kinase): 8.0% of control activity at 1.00uM
- ERBB4 (erb-b2 receptor tyrosine kinase 4): 6.0% of control activity at 1.00uM
- EPHB4 (EPH receptor B4): 3.0% of control activity at 1.00uM
- EPHA4 (EPH receptor A4): 2.0% of control activity at 0.10uM; 2.0% of control activity at 1.00uM
- YES1 (YES proto-oncogene 1, Src family tyrosine kinase): 1.0% of control activity at 0.10uM; 1.0% of control activity at 1.00uM
- EPHA2 (EPH receptor A2): 1.0% of control activity at 0.10uM; 1.0% of control activity at 1.00uM
- EPHB1 (EPH receptor B1): -1.0% of control activity at 0.10uM; -1.0% of control activity at 1.00uM
- MAP4K5 (mitogen-activated protein kinase kinase kinase kinase 5): 3.0% of control activity at 1.00uM
- PTK6 (protein tyrosine kinase 6): 5.0% of control activity at 0.10uM; 2.0% of control activity at 1.00uM
- EPHB3 (EPH receptor B3): 1.0% of control activity at 0.10uM; 1.0% of control activity at 1.00uM
- SIK3 (SIK family kinase 3): 9.0% of control activity at 0.10uM; 2.0% of control activity at 1.00uM
- PDGFRA (platelet derived growth factor receptor alpha): 6.0% of control activity at 0.10uM; 3.0% of control activity at 1.00uM
- LCK (LCK proto-oncogene, Src family tyrosine kinase): 1.0% of control activity at 0.10uM; 1.0% of control activity at 1.00uM
- RIPK2 (receptor interacting serine/threonine kinase 2): 5.0% of control activity at 0.10uM; 10.0% of control activity at 1.00uM
- SRC (SRC proto-oncogene, non-receptor tyrosine kinase): 1.0% of control activity at 0.10uM; 2.0% of control activity at 1.00uM
- EPHB2 (EPH receptor B2): 1.0% of control activity at 0.10uM; 1.0% of control activity at 1.00uM
- ABL1 (ABL proto-oncogene 1, non-receptor tyrosine kinase): 0.0% of control activity at 0.10uM; 0.0% of control activity at 1.00uM
- TESK1 (testis associated actin remodelling kinase 1): 8.0% of control activity at 1.00uM
- SIK2 (salt inducible kinase 2): 4.0% of control activity at 0.10uM; 2.0% of control activity at 1.00uM
